Organism: Homo sapiens
Source: MSigDB 2026.2.Hs, GO biological process

Members (27):
- BCAT2 (branched chain amino acid transaminase 2)
- BMP7 (bone morphogenetic protein 7)
- CBX4 (chromobox 4)
- EP300 (EP300 lysine acetyltransferase)
- FFAR4 (free fatty acid receptor 4)
- FLCN (folliculin)
- FNDC5 (fibronectin type III domain containing 5)
- FTO (FTO alpha-ketoglutarate dependent dioxygenase)
- HNRNPU (heterogeneous nuclear ribonucleoprotein U)
- INS (insulin)
- LEP (leptin)
- METRNL (meteorin like, glial cell differentiation regulator)
- MIR128-1 (microRNA 128-1)
- NAPEPLD (N-acyl phosphatidylethanolamine phospholipase D)
- OVOL2 (ovo like zinc finger 2)
- PIM1 (Pim-1 proto-oncogene, serine/threonine kinase)
- PIN1 (peptidylprolyl cis/trans isomerase, NIMA-interacting 1)
- PTGS2 (prostaglandin-endoperoxide synthase 2)
- RREB1 (ras responsive element binding protein 1)
- SIRT1 (sirtuin 1)
- SIX1 (SIX homeobox 1)
- SLC7A10 (solute carrier family 7 member 10)
- SOX13 (SRY-box transcription factor 13)
- TFE3 (transcription factor binding to IGHM enhancer 3)
- TRPV4 (transient receptor potential cation channel subfamily V member 4)
- VSTM2A (V-set and transmembrane domain containing 2A)
- ZBTB7B (zinc finger and BTB domain containing 7B)

Gene list: GOBP_REGULATION_OF_BROWN_FAT_CELL_DIFFERENTIATION
regulation of brown fat cell differentiation
Exact source: GO:0090335
